Crus I, left, lateral hemisphere
Homo sapiens, Harmonizome dataset Allen Brain Atlas Adult Human Brain Tissue Gene Expression Profiles

Set type: tissue
Association: gene-tissue associations by differential expression of gene across tissues
Measurement: gene expression by microarray

High expression (1643):
LOC284837, ZNF28, ACVR2B, KDM4C, SOX4, RAX2, TBL2, PRIM2, DHX15, FKBP14, MKNK2, NBPF11, TOP2B, ZNF782, ENPP3, MACROH2A2, ENTR1, DUSP11, ZNF222, LCAT, PRIM1, ZSCAN25, RANBP1, UHRF2, MORC2,
EDEM2, IQCC, GPT, SIRT1, PLGLB2, POFUT3, ZFY, URB2, LOC100129616, H3C13, PRUNE1, DSCR10, THAP12, CARMIL1, SPMIP10, ZUP1, BARX2, OBI1, MAGEE2, H3Y1, NAB2, RC3H1, LINC00312, MAD2L2, HNRNPM,
POLE, SYF2, PRPF38B, FBXL6, NUP153, TIGD6, TBCCD1, PILRA, ZNF235, RBM14, NRIP1, CBR3, BTBD7, NBPF15, PRSS55, NKAPD1, TPR, DEDD, RNF146, TPCN2, CCDC88B, TAF4, PCGF6, SMC5, CST6,
ZBTB14, MED23, EDC4, BLM, CRAMP1, ZNF211, LY6G5B, FNBP4, FOXN3, DKFZP586I1420, CSK, SGF29, YTHDF1, RBMX2, POLA2, MARCKS, SOCS5, NUAK2, FAM184A, H4C3, CCNE1, TAS2R20, CHIC2, PWWP2A, DEPP1,
GMEB1, PAN3, DESI2, RPS6KB1, SLAIN2, SVBP, SYNE2, ZFP82, LINS1, TARBP1, ILF3, IGHMBP2, KIN, ERP44, CDC23, SVEP1, NAA35, EMC3-AS1, ARID2, TAF2, PUM2, ZNF433, SPRY2, TMEM185A, MBTPS1,
QRICH1, PCDHA8, CHSY1, PDCD7, ANKRD36B, NOL11, PRKAB2, HNRNPA1, SS18L1, ABCA5, RBFA, RBM4B, COL13A1, HSD17B13, SMC3, RPIA, FOXJ2, TDP2, H4C5, ATOSA, GABPB1-AS1, ZNF34, METTL14, PALB2, BPTF,
ZBED4, MIEF1, WDCP, XPO1, LOC100506282, RBM15, MICAL2, FIGNL1, KAT7, ZNF527, FREM1, SETD2, PSD3, COIL, LOC157562, CATSPER2, CEP68, ZNF232, HNRNPA1L2, SLC2A12, EZH2, TUBGCP3, PLGLB1, EP300, GOLGA8A,
RBM25, LOC441728, BICRAL, USP44, PLCG1, ZBED5, ZNF501, ANKRD12, SUMO2, HMGXB4, PDSS1, TMEM128, EPB41L5, DVL2, NCOA6, NCOA5, FRS3, HNRNPA1P33, ZNF292, BEND3, IFNLR1, CIART, ZNF596, YY2, NOVA1,
HDX, KLRB1, DOP1A, SLTM, ZNF236, GPHRB, PDLIM3, RSF1, KHDC4, CTDSP2, NUP58, ARAP3, EDRF1, BAGE, DNMT3B, RPS3, LOC100288893, USP47, NCAPD3, H3-3B, PAGR1, ZC3H6, CHD1, RBM26, DENND4C,
LOC114224, STAG2, FAM241B, SHMT2, XAGE3, FGF5, MBTD1, NUP107, DENND4A, ZNF407, EXOSC8, RFXAP, MED17, REPS1, CLP1, CTBP2, PPFIA1, SUSD6, CIRBP, GNPNAT1, STX10, TRMT1L, SMCP, RNF112, CNOT6,
POP1, RPL14, RNF2, ARHGAP4, ZFC3H1, NCOA3, MIR4453HG, ZNF439, ICE2, ZBED8, CD40, LOC646870, ZNF248, ALG10B, UTP6, THSD1, CCT4, HARS2, NEMP1, ZSCAN9, EIF3A, NFKBIE, ARF6, PTPN18, RALGAPB,
KLHL34, ARMC7, RCOR1, TGM1, KANSL1, TARDBP, ANKHD1, KBTBD4, GPATCH1, NR1D2, CROCCP2, TRIM52, TRA2B, TRMT11, TDRKH, LCOR, ZNF302, ATAD2B, POGZ, LOC100287825, PLEKHA8, TMEM161B, TOR1B, YTHDC1, LRRC37BP1,
HNRNPH1, ARMC8, ZNF77, MED26, STPG4, PDE4DIP, CREBZF, SRSF11, NAA16, MAP2K6, SNW1, GGA1, EMSY, RHOXF1, THAP7-AS1, RPL18, TOP6BL, CDC42EP4, CSNK1A1, ZNF251, PTCH1, RBM41, MAML1, NFIA, SMAD1,
RNF43, GPLD1, MTERF2, MAB21L1, NAALADL1, DRAM2, LOC646670, MYEF2, ATAD5, SCUBE2, ZRSR2, PCDHGB3, TMPO, C2orf15, CDK4, POLR3F, H3C8, AP4B1, HPS4, MBD4, RBM12, METTL13, PLXNB2, GCC1, FBXL12,
DNAJC17, CCDC93, CNEP1R1, TIAM1, RPP14, PNISR, ERCC4, ZNF589, CCNL1, PXN, SLC25A43, ZNF786, CDHR3, HNRNPA3, LOC150776, SMCHD1, ANAPC10, DEK, DGCR8, SULT1A4, EPC1, FABP7, PRIMPOL, DDX47, C2orf42,
NUP54, KIF25, ZNF599, EED, EPHB3, TLL1, NFYA, MPP4, YEATS2, LOC100132705, NBPF1, STK10, NPM1, CTC1, USPL1, USP42, KDM7A, MICU2, ZNF57, AXIN2, AMY2A, SASS6, COLGALT1, NAPRT, SPSB2,
RRM1, LSM14A, NKTR, PLAGL2, HNRNPA1P12, FGFRL1, SPIN3, GTF3C4, NUP160, SCAF8, PHKG1, RMP64, H3-5, TFAM, ZGRF1, ZNF781, KCNJ3, GGA2, SART3, HFM1, TTC17, BRD1, MDC1, CAPN15, NUCLEOLIN,
CCDC144A, LYSMD3, ZIK1, POLR1D, HSD17B11, MED13L, ZNF300, RBM27, EML5, CHD4, SRCIN1, MEIS1, C2CD5, SUPT16H, TNF, MPHOSPH9, ZNF528, MGC16142, LOC100288367, UQCC4, RBBP4, RESF1, MAP3K12, H4C1, DNAJC12,
TUT4, HERC2P4, MTO1, GNB3, CATSPERG, ZNF671, PARP16, CDK8, ANKRD28, TRIM72, RAF1, AKAP9, SHPRH, ERCC5, NXPH3, RSBN1, SRSF3, MRNIP, MEPCE, ZNF12, VPS37A, CEP131, NBPF10, LOC731157, GEMIN4,
CARS2, SLC37A1, UBAC2, LINC01560, TAOK3, GID8, TRIM13, PURG, WDR33, LIN7C, HNRNPD, RTL5, USP32P2, ZC3H4, SPEN, GKAP1, VPS26A, ZNF598, SETDB1, WDR11, SRRT, H2BW4P, NRG4, MSH6, NUP210,
MTCL1, CARD16, U2AF1, ZC3H7A, PKN3, DCP1B, LOC100133315, FAM218A, TIA1, TULP3, CASP8AP2, RNF115, ZNF514, MRGPRF, ST7-OT3, RINT1, DPH7, BRME1, GSE1, NBPF8, JMJD7, GEMIN2, SUZ12, PAXIP1-DT, ZNF337,
BTF3P11, ZNF281, ZDHHC21, IFFO2, FBXL5, LINC01000, NME6, ZNF559, GCN1, TNRC6B, FKBP3, RIC3, TBC1D3F, ZNF761, ZNF677, KMT5B, ING2, MCPH1, PPP4R3A, RBM4, SNHG7, PHC2, CUL3, CUZD1, ZNF566,
ANKRD23, HECTD1, USP15, PCDHB15, AFTPH, RFX7, PUS7L, H3C11, ERCC3, MSL2, SMNDC1, PTX3, PTEN, ZNF180, MGC27382, WAPL, GABRA6, ABHD16A, ARL17A, PRRC2C, LOC728485, BTAF1, AGAP4, ZIC2, ZFP2,
LOC645937, EXO5, ZNF830, OSER1, DACT1, LIPJ, NCAPH2, PDZK1, SENP7, ZNF681, ZNF408, AMY1B, MYNN, TRIM50, SNCAIP, CXXC1, CHDH, BAZ2A, KCTD6, ZNF233, MGAT2, ARNT, PPWD1, CEP95, PHIP,
C3orf62, ARFGEF3, CRHR1, MMP21, GINS1, ZNF304, NANOG, APRG1, ANKRD36C, MTPAP, TTI2, ESCO1, NOD1, EEF2K, PM20D2, KIF20B, DBIL5P, COG2, PLK1, DDX31, UTP18, C11orf58, SLC39A1, GAREM1, OR10K1,
ZNF678, MRFAP1L1, PAXIP1, ANP32E, RBBP6, MBIP, HEATR3, LINC00473, TCF19, ZFYVE26, LOC100130357, ZSCAN26, STK38, ZNF823, ZNF112, IER3IP1, ARHGEF39, HOOK1, NUP42, GFOD3P, DCLRE1C, KLF9, MTHFR, PHTF1, LOC730268,
CNOT6L, ATP6V1G2, MLXIP, ULK2, ABO, LOC220729, ZNF776, KDM2B, LPCAT3, PCDHA11, AFG2A, LINC00526, CWF19L2, CCT2, ZNF491, PLD5, MBD5, USP39, ELMO3, PDPR, TOPORS, LOC100131510, PCM1, TET1, TRMT10B,
ZSCAN21, BCLAF1, NSMAF, POLR3C, CHAMP1, SMAD4, TBC1D2B, PILRB, GRIK2, MAP3K4, L1TD1, CPN2, ABHD18, GAS1, ZNF442, BAG5, RUFY2, WHAMMP3, RPL36AL, DHX9, UAP1, LAMB1, REV1, ZNF8, PLA2G2C,
SEC14L1, MIIP, USP1, PKN2, INO80D, GUCA2B, HELQ, CCDC183, RRM2, ZNF567, BCAT2, LRCH1, POLG2, LOC441204, TEX10, TIMM21, ZBED8L, TPT1-AS1, LEO1, CTCF, DDIT4, LOC100133299, NSUN2, PRPF38A, AMMECR1L,
CBS, CCZ1, LOC646127, XRCC1, CYP26B1, RASSF1, SECISBP2, RBAK, CNBP, ACSF2, PRPF39, CCDC107, KLRG1, CHD9, ZCCHC8, ZNF345, SEC22A, CYB5R4, CAPN7, LGALS3, HOGA1, PRH1, LAS1L, SYCP2L, PI4KB,
LINC00900, SLC37A3, BCL9L, GPAT4, FLNB, SDF4, CDK13, ZFAND2B, POLB, MSANTD2, LOC554206, AQR, FAM13A, REL, VPS53, ARID4B, CTBP2P5, SNRNP40, FUT4, UIMC1, CNTLN, SETD1A, DNMBP, HMGN2, SLC16A9,
LCLAT1, RPS6KB2, DPY19L1P1, RIC1, CLK4, EPC2, RAB28, ANK3, SFPQ, USP49, ACD, PELI2, ZNF143, PPM1B, GRK5, ALS2, VPS29, DPH6, TTC13, ZRANB1, ASB7, ZNF627, ELF2, TBC1D20, YJU2,
H3C3, ATXN2L, LNX2, NAE1, EZH1, KAT8, C10orf62, NUP98, LUC7L2, BEND3P3, INTS10, DROSHA, ZNF140, KHDC3L, POU2F1, PCDHA1, PHF2, SSH1, COX10, EIF4ENIF1, GALNT5, KMT2E, CAND1, MAP3K6, UBA2,
ASB3, TIGD2, LUC7L3, ZNF250, CHD7, TRIM11, ZBTB8A, LRRC3B, RPL11, RPA1, ARFGAP3, PYDC1, ASXL2, MGAT4A, TMEM25, CCDC142, ELP5, CTBP1, CCNJL, EAPP, ZNF585A, PGM5-AS1, LINC02078, LOC100131289, POLH,
TENT4A, CRTAM, PROSER1, PRDX3, BDP1, ING4, GPHN, METTL17, ELOA, ZNF133, KAT5, CIC, EIF2A, ZNF418, RALGDS, ZNF79, SPESP1, SRSF9, GRM1, LOC81691, SIN3A, USP37, TNPO3, NOL12, R3HCC1L,
FUS, OSGEPL1, SLC45A1, RAD21, VPS45, NRXN3, ANAPC16, LOC100130285, PCSK9, PAG1, FBXO4, DHX35, FANCM, CDH23, JMJD1C, MIR124-1HG, RPL9, PRSS30P, FAM135A, TENT4B, RUMY4, ZNF200, CECR2, RASSF7, FGF14,
VMA12, SIRT6, TMED4, ZNF347, PCDHGB8P, ACKR1, ZKSCAN8P1, TBC1D23, SERBP1, UCK1, RNFT1, COG6, SART1, IRS1, ZBTB44, LOC100289230, PGBD3, LOC346329, ZNF416, FLJ37201, ERC1, KDM8, ABT1, GRK4, SRRM1,
PDK1, GIT2, PGM5, RALGAPA2, EVA1C, RBM38, C14orf132, SMURF2, ORM1, SLC25A41, ZSCAN16, KANSL2, SKI, THOC2, WASF3, COQ3, H2BC18, LTBP3, PCDHA5, ERGIC2, SSTR2, COQ8B, XRN1, SINHCAF, PPIG,
RUNX1T1, SLC26A5, PDXDC2P, SLC24A5, TIGD3, GNPDA2, TGS1, ANKS3, CBLB, NXF1, MTBP, GNA11, MIOS, ZIC3, SLC75A1, LINC01205, RABGGTB, PER2, EXPH5, DMC1, ZNF653, ZXDC, MAGOH, CDC25B, BSDC1,
ACSS2, STMND1, LTA4H, INTS6, FANCA, UCKL1, PHACTR4, TDRD6, SESN1, BACH2, ALOX5, ZNF562, MCTP1, CEP295, DFFB, PARD6B, LRCH3, TRAPPC8, CHD1L, NBPF3, SMARCD2, GABPB1-IT1, TLE5, KATNA1, LHFPL6,
PCNA, STH, TERF1, PPHLN1, PRPF31, ZNF175, PCDHGA2, DDX55, GLCCI1, HAUS5, HNRNPDL, ZCWPW1, PER3, SRSF10, CSPP1, TIGD5, SMYD3, CCDC144NL, AFG3L1P, DUSP12, DCAF13P3, SARM1, TAF5, WAC, DEPDC1,
NHEJ1, DUSP5, FPGS, LINC00115, FIGNL2, XYLB, CALML4, SYNGR4, SMU1, MON2, TCEA2, GPR137C, ZNF454, APPL1, CPEB4, PSIP1, CTBP2P4, SCN2A, LDAF1, NARS2, HTR5A, INTS11, BAZ1B, ZNF660, CEP57,
NR2C1, BCCIP, PCBP4, SMG1P1, ABCD2, MED6, KHDRBS1, CATSPER2P1, PIDD1, SCAND2P, CNPY4, ZNF382, HNRNPA0, MRAP2, CRYGS, NEMF, TTF1, MCF2L, CGRRF1, NAB1, BIVM, EOMES, C2orf68, ZNF605, OGA,
CTSF, TAFAZZIN, MASP2, ZBTB41, ASPH, KIF1B, SLC38A9, HEXIM2, MTRF1, BCL6, USP28, NUP205, DHX16, MINDY2, CRB1, PTCHD1, MORC2-AS1, ZNF14, LAGE3P1, KLHL28, IGSF21, ITGB1BP2, CCDC59, IQSEC3P3, TSTD2,
IL11, VPS54, TXNRD2, ADAM19, GYS1, KLHL3, MEGF11, GNRHR2, PRR14, UTP14A, CENATAC, MORC3, PCDHGB7, UPF3B, TTC7B, WTAP, VEPH1, ING3, MLLT10, MAP3K9, METAP2, B4GALT1, MED22, IL16, ALMS1,
ZNF670, ZNF136, CLCN2, RIPPLY2, SF1, CA10, HDAC6, ZNF721, CAMSAP1, HAUS3, TAS2R30, WRAP73, MEX3A, STK11, CRIP3, THUMPD2, PHAX, HSF4, TCAM1P, ARHGEF19, SALL2, RAPGEF6, SNRNP48, PHF3, HSPA14,
ENO2, ZC3H11A, ZNF221, RNF166, THAP11, LRRC37A17P, L3HYPDH, RAB33B, FCHO2, CRYZL1, ZNF384, RBM39, C20orf203, TSC1, ULK3, LGR4, SNRNP200, CEP120, RGL2, ATF7, DCPS, GOSR1, ANKRA2, TRMT2A, PLEKHO1,
ZBTB39, ANKZF1, CFP, KDM3B, SHCBP1, KLF11, SUN1, ZNF644, FLT3, LETM2, CLK2, H1-2, CENPM, CARD17P, EIF2S2, TXNL4B, TNRC6C, FAM13A-AS1, OXSR1, SLC35B3, SYNCRIP, ZNF709, TRAPPC11, BMS1P1, DRAXIN,
B3GALNT2, TCEANC, BOD1L1, PUS3, FAM24B, ZNF836, BANP, PHRF1, ZNF630, ERCC6L2-AS1, USP3, FUT2, MAP2K3, HNRNPA1P60, INE1, BTN2A1, LINC00623, SDHAF1, ARHGEF10L, MEG3, EDEM3, PDCD6IPP2, NPIPB15, IBTK, SUV39H2,
DDX19B, RBMXL1, PCID2, ACP7, ZNF879, CDK12, PCCA, SLC52A2, ABCC8, CD2AP, KDM5A, UNC79, P4HA3, SNIP1, HNRNPH3, MRPL39, MYH3, MCMBP, PYCARD, TXNDC11, ITFG2, RAD23B, ZNF577, FAM110B, GALNT9,
TRMT44, RPS7, AGAP9, RNF148, MICAL3, ALDH1L2, MAGI1, PDCD11, PRRC1, JMJD7-PLA2G4B, PCGF3, MTERF1, C1orf35, TFB2M, EIF2B1, PWP1, MUS81, CCNL2, ZNF587, TPRKB, ZIC1, IGSF9B, TOP3B, SEPTIN12, LOC171391,
ZNF629, SNRK, SPOP, ICA1L, NANOGP1, SLC8A2, RELN, LMBRD1, FLYWCH1, KMT2B, KATNBL1, TIMP4, DCP2, VPS72, PREB, DGKE, PRSS38, FAAP100, KAT6A, KRABD1, NUP88, ZIC5, RLF, UBTD2, MB21D2,
TMEM39A, SENP1, LOC100131471, NSD1, RPL3P2, CT45A3, TTLL1, NDP, CIAO3, TRIM4, PAN2, POLR1E, BTN2A2, EPG5, NGLY1, CNTN6, RPS8, RYK, PIWIL4, KAZN, SLC25A44, AMER3, GSDMB, EPM2AIP1, ELP4,
ZNF197, ALPL, FGF17, BLOC1S4, CRTC2, CPVL, RANBP10, ZNF564, SUGT1P3, CUL4A, PPT2, PTCD1, KCND2, RPL27A, COG3, TRIR, HINFP, ZNF397, PISD, MAP3K21, XPA, SETX, CCDC85C, KLRA1P, NPFF,
CEP192, ZHX3, URI1, ZNF518A, TSNARE1, MALT1, ZNF521, ETAA1, ZNF669, UNC50, BEGAIN, NELFCD, SNHG12, CTAG1B, U2SURP, RSBN1L, MIRLET7BHG, POU5F1, TRPM7, RXRB, TP53INP1, CCDC148, DDX50, PRRT2, APOO,
KRABD2, ZNF793, DIS3, NMRK1, RNF111, MED30, DUSP10, C1QTNF3, PPM1H, ZNF256, AVIL, CYP2R1, COQ8A, RPL32P3, KBTBD7, PURA, ADAMTS5, ALDH1A1, CCNQP1, ZNF445, POLR2B, ANGPTL7, SCLT1, MBLAC2, TMEM109,
EIF1AX, ZNF426, CPT1B, ST20, DNMT1, RSAD1, SPINT1, H2BW2, PAFAH1B3, RBM17, VIPAS39, PKIB, MYT1, EGFL8, TDG, ZNF845, SEMA4C, SULT1A3, GOLGA6C, DIPK2A, GPR171, METTL25, PRPSAP2, SLC25A27, LOC649294,
TRIM7, RNF32, PSMD6, RRN3P1, SNHG17, ERRFI1, CWF19L1, ZNF182, GOLGA4, CEP78, KCNAB3, F2, MTCL2, GABPB1, TMEM81, RCE1, PPP6R2, LOC90834, KDM5B, USP21, SLC35A3, ARVCF, CDH18, PDIA2, RICTOR,
SYCP3, TAS2R5, ABCA10, JADE1, DDX20, ZHX1, SLC35F4, CERKL, TAS2R14, ZNF840P, ZNF419, ZNF320, RRN3, SPSB3, BEND7, CREB3L4, RAB26, ZNF749, HLA-DPB2, CDIPT, GRID2, SLC25A34, ZNF556, PTK2B, FBXO17,
PIGU, AKAP8L, MLH1, ZNF876P, NVL, ZFYVE28, TSC22D3, GRIA4, CSNK2A3, NSUN5P1, KDM5D, LINC00667, STAG1, KLHL20, KRTAP12-2, SUGP1, FAM226A, TRIM3, OSGEP, ESYT3, RPL17, SALL4, FEM1A, ATRIP, PCDHGA11,
CNOT2, CGN, WSCD2, ZNF655, ITPKC, ATP11B, C18orf15, SUMO4, LSM6, ELMO2, NRXN2, DSCC1, LYSMD1, KLHL22, TOB2, ZNF792, SLC35A1, UNCX, WDR59, ZNF430, SLIRP-OT1, ZFP91, TAF1C, USP13, CUL7,
POLG, AMBRA1, NFRKB, CHAD, RUNDC3B, PDLIM2, DDB2, NAT9, PCF11, HNRNPA3P1, GPBP1, SRPK1, LAT, DDX56, ZNF461, AFG2B, LINC01089, DHX38, SEC24A, RDM1, MRI1, XIRP1, NRG2, ADAT2, CLEC4G,
TRAFD1, PCBP1, PCDHAC1, SEC24B, STAM, MYO1C, MXD4, WASH3P, TEAD4, PRPF6, SIRT4, C20orf204, NRF1, GLCE, SON, MRM2, CCDC117, CPSF1, ZNF583, FBXO5, PLA2R1, ANKAR, TMEM178A, SNHG29, MANBA,
ZNF747, ZNF280D, RGS11, SMC1A, KASH5, MCM2, MTF2, LOC100130700, SYNE1, XRRA1, PLCL2, CATSPERQ, PIP5KL1, LOC389765, BRWD3, FAM193A, PDE12, NUMA1, AGAP11, MYO5C, TMSB15B, SRSF1, RMND5A, AXIN1, PCLO,
PPP1R35, ORC4, ZNF551, ATP8B2, PRKAB1, ALG10, ETV1, CA1, FBXL20, KCNK10, MCU, TCF4, PRORSD1P, ELL, INO80, WDR6, NREP, RHOD, ZNF473, METTL3, RPL23AP32, ARRDC3, TEKT3, DEPDC5, POGLUT2,
AAAS, REV3L, LGALSL, TRRAP, ABCC5, ANK1, SMPDL3A, ZMYM1, TYK2, PAXX, GTF2E2, SLC10A5, GATAD2B, GTPBP2, ZNF770, PMS2, KCND3, RWDD4
